Structure: developing marginal glial cell
Species: Drosophila melanogaster
Database: Alliance of Genome Resources curated wild-type expression
Description: Late larval/pupal astrocyte-like glial cell that is associated with the developing lamina (Winberg et al., 1992; Hara et al., 2013; Nakano et al., 2019). During early optic lobe development, these cells are found in a layer proximal to the photoreceptor growth cones (Winberg et al., 1992; Poeck et al., 2001). They develop into adult lamina epithelial glial cells (Nakano et al., 2019).
Identifier: FBbt:00100516
Synonyms: larval L-ALG; larval lamina astrocyte glial cell; larval marginal glial cell; lmg
Parent terms: is a larval brain neuropil glial cell; is a embryonic/larval lateral glial cell

Genes expressed here (3):
- gcm (glial cells missing): (third instar larval stage, RNA in situ) PMID:16242405; (third instar larval stage, in situ reporter) PMID:16242405; 1 more
- gcm2 (gcm2): (third instar larval stage, RNA in situ) PMID:16242405
- lama (lamina ancestor): (third instar larval stage, in situ reporter) PMID:16242405
